Gene list: GOBP_NUCLEOSIDE_TRIPHOSPHATE_BIOSYNTHETIC_PROCESS
Species: Mus musculus
Database: MSigDB 2026.2.Mm, GO biological process
Description: nucleoside triphosphate biosynthetic process
Exact source: GO:0009142

Members (125):
- Umps (uridine monophosphate synthetase)
- Atp5po (ATP synthase peripheral stalk subunit OSCP)
- Lipa (lipase A, lysosomal acid type)
- Fam3a (FAM3 metabolism regulating signaling molecule A)
- Cox11 (cytochrome c oxidase assembly protein 11, copper chaperone)
- Ndufb11 (NADH:ubiquinone oxidoreductase subunit B11)
- Nudt2 (nudix hydrolase 2)
- Myc (Myc proto-oncogene, bHLH transcription factor)
- Ldhd (lactate dehydrogenase D)
- Tafazzin (tafazzin, phospholipid-lysophospholipid transacylase)
- Nme3 (NME/NM23 nucleoside diphosphate kinase 3)
- Ppara (peroxisome proliferator activated receptor alpha)
- Atp5pf (ATP synthase peripheral stalk subunit F6)
- mt-Nd2 (NADH dehydrogenase 2, mitochondrial)
- mt-Nd4 (NADH dehydrogenase 4, mitochondrial)
- Ndufb8 (NADH:ubiquinone oxidoreductase subunit B8)
- Atg5lrt (ATP synthase, H+ transporting, mitochondrial F0 complex, subunit G, retrotransposed)
- Cmpk1 (cytidine/uridine monophosphate kinase 1)
- Ndufb2 (NADH:ubiquinone oxidoreductase subunit B2)
- Cad (carbamoyl-phosphate synthetase 2, aspartate transcarbamylase, and dihydroorotase)
- Atp5mc3 (ATP synthase membrane subunit c locus 3)
- Nme5 (NME/NM23 family member 5)
- mt-Nd5 (NADH dehydrogenase 5, mitochondrial)
- Ndufa8 (NADH:ubiquinone oxidoreductase subunit A8)
- Atp5f1b (ATP synthase F1 subunit beta)
- Antkmt (adenine nucleotide translocase lysine methyltransferase)
- Atp5pb (ATP synthase peripheral stalk-membrane subunit b)
- Ndufa1 (NADH:ubiquinone oxidoreductase subunit A1)
- Ndufb9 (NADH:ubiquinone oxidoreductase subunit B9)
- Fam210b
- Ndufa6 (NADH:ubiquinone oxidoreductase subunit A6)
- Ndufa12 (NADH:ubiquinone oxidoreductase subunit A12)
- Entpd1 (ectonucleoside triphosphate diphosphohydrolase 1)
- Ndufb6 (NADH:ubiquinone oxidoreductase subunit B6)
- Ndufv3 (NADH:ubiquinone oxidoreductase core subunit V3)
- Stoml2 (stomatin (Epb7.2)-like 2)
- Stat3 (signal transducer and activator of transcription 3)
- Impdh2 (inosine monophosphate dehydrogenase 2)
- Ndufs3 (NADH:ubiquinone oxidoreductase core subunit S3)
- Atp5me (ATP synthase membrane subunit e)
- Nme7 (NME/NM23 family member 7)
- Ndufa9 (NADH:ubiquinone oxidoreductase subunit A9)
- Ndufa11 (NADH:ubiquinone oxidoreductase subunit A11)
- Ndufb7 (NADH:ubiquinone oxidoreductase subunit B7)
- Ndufa3 (NADH:ubiquinone oxidoreductase subunit A3)
- Ndufb3 (NADH:ubiquinone oxidoreductase subunit B3)
- Sdhb (succinate dehydrogenase complex, subunit B, iron sulfur (Ip))
- mt-Nd3 (NADH dehydrogenase 3, mitochondrial)
- Vcp (valosin containing protein)
- Uck2 (uridine-cytidine kinase 2)
- Ndufa13 (NADH:ubiquinone oxidoreductase subunit A13)
- Ndufa5 (NADH:ubiquinone oxidoreductase subunit A5)
- Nme2 (NME/NM23 nucleoside diphosphate kinase 2)
- Il4 (interleukin 4)
- Ndufa10 (NADH:ubiquinone oxidoreductase subunit A10)
- Nme9 (NME/NM23 family member 9)
- Ndufs7 (NADH:ubiquinone oxidoreductase core subunit S7)
- Tgfb1 (transforming growth factor, beta 1)
- Impdh1 (inosine monophosphate dehydrogenase 1)
- Atp5f1a (ATP synthase F1 subunit alpha)
- Atp5mg (ATP synthase membrane subunit g)
- Ak4 (adenylate kinase 4)
- Parp1 (poly (ADP-ribose) polymerase family, member 1)
- Ndufc2 (NADH:ubiquinone oxidoreductase subunit C2)
- Ak1 (adenylate kinase 1)
- Ndufb5 (NADH:ubiquinone oxidoreductase subunit B5)
- Ndufs4 (NADH:ubiquinone oxidoreductase core subunit S4)
- Aldoa (aldolase A, fructose-bisphosphate)
- Dhodh (dihydroorotate dehydrogenase)
- Atp5mc1 (ATP synthase membrane subunit c locus 1)
- Bcl2l1 (BCL2-like 1)
- Nme4 (NME/NM23 nucleoside diphosphate kinase 4)
- Ndufs1 (NADH:ubiquinone oxidoreductase core subunit S1)
- Dnajc30 (DnaJ heat shock protein family (Hsp40) member C30)
- Slc25a13 (solute carrier family 25 (mitochondrial carrier, adenine nucleotide translocator), member 13)
- Slc25a12 (solute carrier family 25 (mitochondrial carrier, Aralar), member 12)
- Atp5pd (ATP synthase peripheral stalk subunit d)
- Atp5f1e (ATP synthase F1 subunit epsilon)
- Ndufb4 (NADH:ubiquinone oxidoreductase subunit B4)
- Tmsb4x (thymosin, beta 4, X chromosome)
- Uck1 (uridine-cytidine kinase 1)
- mt-Nd1 (NADH dehydrogenase 1, mitochondrial)
- Ndufc1 (NADH:ubiquinone oxidoreductase subunit C1)
- Pid1 (phosphotyrosine interaction domain containing 1)
- mt-Nd6 (NADH dehydrogenase 6, mitochondrial)
- mt-Nd4l (NADH dehydrogenase 4L, mitochondrial)
- Nme6 (NME/NM23 nucleoside diphosphate kinase 6)
- Atp5mc2 (ATP synthase membrane subunit c locus 2)
- Sdha (succinate dehydrogenase complex, subunit A, flavoprotein (Fp))
- Prkn (parkin RBR E3 ubiquitin protein ligase)
- Sdhc (succinate dehydrogenase complex, subunit C, integral membrane protein)
- Atp5if1 (ATP synthase inhibitory factor subunit 1)
- Bcl2l13 (BCL2 like 13)
- Ndufs5 (NADH:ubiquinone oxidoreductase core subunit S5)
- Atp5f1c (ATP synthase F1 subunit gamma)
- Ldhc (lactate dehydrogenase C)
- Ndufab1 (NADH:ubiquinone oxidoreductase subunit AB1)
- Pnp (purine-nucleoside phosphorylase)
- mt-Atp6 (ATP synthase 6, mitochondrial)
- Atp5mf (ATP synthase membrane subunit f)
- Hnf1a (HNF1 homeobox A)
- Ndufs2 (NADH:ubiquinone oxidoreductase core subunit S2)
- Ndufs8 (NADH:ubiquinone oxidoreductase core subunit S8)
- Letmd1 (LETM1 domain containing 1)
- Adcy10 (adenylate cyclase 10)
- Ndufa2 (NADH:ubiquinone oxidoreductase subunit A2)
- Ctps2 (cytidine 5'-triphosphate synthase 2)
- Atp5f1d (ATP synthase F1 subunit delta)
- Ndufb1 (NADH:ubiquinone oxidoreductase subunit B1)
- Map2k1 (mitogen-activated protein kinase kinase 1)
- mt-Atp8 (ATP synthase 8, mitochondrial)
- Ndufv1 (NADH:ubiquinone oxidoreductase core subunit V1)
- Nme1 (NME/NM23 nucleoside diphosphate kinase 1)
- Trem2 (triggering receptor expressed on myeloid cells 2)
- Atpsckmt (ATP synthase C subunit lysine N-methyltransferase)
- Ndufv2 (NADH:ubiquinone oxidoreductase core subunit V2)
- Sdhd (succinate dehydrogenase complex, subunit D, integral membrane protein)
- Ndufa7 (NADH:ubiquinone oxidoreductase subunit A7)
- Ndufs6 (NADH:ubiquinone oxidoreductase core subunit S6)
- Ak3 (adenylate kinase 3)
- Sphk2 (sphingosine kinase 2)
- Eno1 (enolase 1, alpha non-neuron)
- Ndufb10 (NADH:ubiquinone oxidoreductase subunit B10)
- Cox6b2 (cytochrome c oxidase subunit 6B2)
- Ctps1 (cytidine 5'-triphosphate synthase 1)
